SYBU
Homo sapiens, miEAA, NPInter mature

microRNAs (34):
- hsa-miR-330-3p
- hsa-miR-1303
- hsa-miR-4295
- hsa-miR-20b-3p
- hsa-miR-103a-2-5p
- hsa-miR-301a-3p
- hsa-miR-106b-3p
- hsa-miR-20a-3p
- hsa-miR-1236-3p
- hsa-miR-3194-5p
- hsa-miR-1202
- hsa-miR-548p
- hsa-miR-553
- hsa-miR-337-3p
- hsa-miR-548w
- hsa-miR-519b-3p
- hsa-miR-519d-3p
- hsa-miR-3173-3p
- hsa-miR-454-3p
- hsa-miR-140-3p
- hsa-miR-106a-3p
- hsa-miR-526b-3p
- hsa-miR-17-3p
- hsa-miR-130a-3p
- hsa-miR-19b-1-5p
- hsa-miR-424-3p
- hsa-miR-301b-3p
- hsa-miR-519a-3p
- hsa-miR-3666
- hsa-miR-519c-3p
- hsa-miR-93-3p
- hsa-miR-19a-3p
- hsa-miR-626
- hsa-miR-130b-3p
